Relations of Homo sapiens MT1G in curated interaction databases, through Pathway Commons

MT1G interacts with AGRN (BioGRID) [PMID 29872149]; E2F1 (BIND) [PMID 15735762]; E2F2 (BIND) [PMID 15735762]; E2F3 (BIND) [PMID 15735762]; E2F4 (BIND) [PMID 15735762]; E2F5 (BIND) [PMID 15735762]; HAPSTR1 (BioGRID) [PMID 33660365]; HDAC1 (BIND) [PMID 15735762]; MT1M (BioGRID) [PMID 33961781]; MTF1 (BIND) [PMID 15735762]; NGB (BioGRID) [PMID 31405213]; RB1 (BIND) [PMID 15735762]; RBL1 (BIND) [PMID 15735762]; RBL2 (BIND) [PMID 15735762]; SHBG (BIND/BioGRID/HPRD) [PMID 15862967]; SPINK7 (BIND/IntAct/BioGRID/HPRD) [PMID 12646258, 12970870]; TP53 (BioGRID) [PMID 31732712].